pyruvate transport
Canis lupus familiaris, Gene Ontology annotations

The directed movement of pyruvate into, out of or within a cell, or between cells, by means of some agent such as a transporter or pore.

Identifier: GO:0006848
Parent terms: is a monocarboxylic acid transport
Child terms with annotated genes: pyruvate transmembrane transport (4)
Aspect: biological process
Evidence codes: IEA electronic annotation

Genes annotated directly (1):
- SLC5A8 (solute carrier family 5 member 8): involved in, IEA

Further genes annotated to more specific terms (4):
MPC1, MPC2, SLC16A3, SLC16A7
